ALDH7A1 (Homo sapiens): relations recorded in curated interaction databases

ALDH7A1 interacts with ABAT (BioGRID) [PMID 26344197, 35831314]; ACTB (BioGRID) [PMID 31536960]; AKR1C2 (BioGRID) [PMID 35831314]; ALDH4A1 (BioGRID) [PMID 35831314]; ALDH6A1 (BioGRID) [PMID 35831314]; ANXA1 (BioGRID) [PMID 35831314]; ANXA11 (BioGRID) [PMID 35831314]; ANXA5 (BioGRID) [PMID 31536960]; APP (BioGRID) [PMID 21832049]; ASNS (BioGRID) [PMID 22863883]; ASS1 (BioGRID) [PMID 35831314]; ATP1A1 (IntAct/BioGRID) [PMID 30021884]; BAG1 (BioGRID) [PMID 34428256]; BAP1 (BioGRID) [PMID 35446349]; BLVRB (BioGRID) [PMID 35831314]; BMI1 (BioGRID) [PMID 34391775]; BSG (BioGRID) [PMID 34709727]; CAPN2 (BioGRID) [PMID 22863883]; CAPNS1 (BioGRID) [PMID 22863883]; CAT (BioGRID) [PMID 26344197]; CD2BP2 (BioGRID) [PMID 35271311]; CFL1 (BioGRID) [PMID 31536960]; CFTR (IntAct) [PMID 36012204]; CLPP (BioGRID) [PMID 32628020]; COPA (BioGRID) [PMID 35271311].
ALDH7A1 interacts with COPB2 (BioGRID) [PMID 35271311]; COPE (BioGRID) [PMID 35271311]; COPS5 (BioGRID) [PMID 31950832]; CPT2 (BioGRID) [PMID 26344197]; CS (BioGRID) [PMID 34079125]; CST1 (BioGRID) [PMID 36369321]; CTSD (BioGRID) [PMID 31536960]; CTSS (BioGRID) [PMID 35831314]; CUL4A (BioGRID) [PMID 32235678]; DDA1 (IntAct/BioGRID) [PMID 20562859]; DOCK8 (IntAct/BioGRID) [PMID 30021884]; DYNC1I2 (BioGRID) [PMID 28718761]; EGFR (BioGRID) [PMID 28065597]; EIF5 (BioGRID) [PMID 22863883]; EMC1 (BioGRID) [PMID 27342126]; EMC2 (BioGRID) [PMID 27342126]; EPS8 (IntAct/BioGRID) [PMID 21988832, 34391775]; ERP44 (IntAct/BioGRID) [PMID 26496610]; FAHD2A (BioGRID) [PMID 26344197]; FDX2 (BioGRID) [PMID 31536960]; FERMT2 (BioGRID) [PMID 22863883]; FKBP1A (BioGRID) [PMID 35831314]; G6PD (BioGRID) [PMID 22863883]; GLA (BioGRID) [PMID 22863883]; GOT1 (BioGRID) [PMID 26344197].
ALDH7A1 interacts with GPI (BioGRID) [PMID 35831314]; GSTO1 (BioGRID) [PMID 31536960]; HIBCH (BioGRID) [PMID 26344197]; HMGB3 (BioGRID) [PMID 22863883]; HNRNPH1 (BioGRID) [PMID 26760575]; HSPA8 (BioGRID) [PMID 32687490]; JUN (IntAct) [PMID 25609649]; KBTBD7 (IntAct/BioGRID) [PMID 26496610]; KIF14 (BioGRID) [PMID 31586073]; KIF2A (IntAct/BioGRID) [PMID 26496610]; L3HYPDH (IntAct/BioGRID) [PMID 26186194, 28514442]; LCN2 (IntAct/BioGRID) [PMID 32296183]; LDHAL6A (BioGRID) [PMID 33961781]; LDHB (BioGRID) [PMID 22863883]; LRRK2 (IntAct) [PMID 31046837]; MAP1LC3B (BioGRID) [PMID 33545068]; MAPK15 (IntAct/BioGRID) [PMID 32707033]; MAPT (IntAct) [PMID 35063084]; MDH2 (BioGRID) [PMID 31536960]; MYC (BioGRID) [PMID 29467282]; MYG1 (IntAct/BioGRID) [PMID 32296183]; NBEAL2 (IntAct) [PMID 29187380]; NIPSNAP3B (BioGRID) [PMID 31536960]; NUP35 (BioGRID) [PMID 32344865]; OGT (BioGRID) [PMID 32994395].
ALDH7A1 interacts with PARP1 (BioGRID) [PMID 35013556]; PDHA1 (BioGRID) [PMID 34079125]; PDIA4 (BioGRID) [PMID 22863883]; PGD (BioGRID) [PMID 22863883]; PKNOX2 (BioGRID) [PMID 33961781]; PLEKHA4 (BioGRID) [PMID 31091453]; POGLUT3 (BioGRID) [PMID 31536960]; PPIA (IntAct/BioGRID) [PMID 26496610]; PPP1CA (BioGRID) [PMID 22863883]; PRDX5 (BioGRID) [PMID 26344197]; PRDX6 (BioGRID) [PMID 35831314]; PRKN (BioGRID) [PMID 35509820]; RC3H1 (BioGRID) [PMID 23663784]; RC3H2 (BioGRID) [PMID 23663784]; RECQL4 (BioGRID) [PMID 29229926]; RECQL5 (IntAct/HPRD) [PMID 16169070]; RFK (BioGRID) [PMID 35831314]; RIPK4 (IntAct/BioGRID) [PMID 32707033]; S100A11 (BioGRID) [PMID 35831314]; SCPEP1 (BioGRID) [PMID 22863883]; SEC14L2 (BioGRID) [PMID 35831314]; SIKE1 (BioGRID) [PMID 33961781]; SOD1 (IntAct/BioGRID) [PMID 29128334]; SOD2 (BioGRID) [PMID 35831314]; SORD (BioGRID) [PMID 26344197].
ALDH7A1 interacts with STK24 (BioGRID) [PMID 22863883]; SUCLG1 (BioGRID) [PMID 31536960]; SUCLG2 (BioGRID) [PMID 31536960]; SWSAP1 (IntAct) [PMID 31665741]; TBCA (BioGRID) [PMID 31536960]; TBCB (BioGRID) [PMID 22863883]; TFPT (BioGRID) [PMID 33961781]; THEM4 (BioGRID) [PMID 31536960]; TKFC (BioGRID) [PMID 35831314]; TRIM67 (BioGRID) [PMID 36215168]; UBA5 (IntAct/BioGRID) [PMID 20562859]; WDR5 (BioGRID) [PMID 33022573]; WWOX (BioGRID) [PMID 30619736]; XRCC4 (IntAct/BioGRID) [PMID 26186194, 28514442, 33961781]; YWHAE (BioGRID) [PMID 22863883]; YWHAG (BioGRID) [PMID 22863883]; YWHAH (BioGRID) [PMID 22863883]; YWHAQ (BioGRID) [PMID 22863883]; ZFYVE1 (BioGRID) [PMID 33499712]; ZRANB1 (BioGRID) [PMID 35944360].